# nfe2

Organism: Homo sapiens
Source: Harmonizome dataset GeneRIF Biological Term Annotations
Set type: biological term
Association: gene-biological term associations from literature-supported statements describing functions of genes
Measurement: association by literature curation

nuclear factor, erythroid 2.  (NCBI Entrez Gene Database, 4778)

Genes (16):
- AHSP (alpha hemoglobin stabilizing protein)
- ANK1 (ankyrin 1)
- CXCL8 (C-X-C motif chemokine ligand 8)
- GATA1 (GATA binding protein 1)
- HBG2 (hemoglobin subunit gamma 2)
- IFNG (interferon gamma)
- IL1B (interleukin 1 beta)
- INHBA (inhibin subunit beta A)
- ITCH (itchy E3 ubiquitin protein ligase)
- MYC (MYC proto-oncogene, bHLH transcription factor)
- NFE2 (nuclear factor, erythroid 2)
- NFE2L2 (NFE2 like bZIP transcription factor 2)
- PDGFA (platelet derived growth factor subunit A)
- RUNX1 (RUNX family transcription factor 1)
- TAL1 (TAL bHLH transcription factor 1, erythroid differentiation factor)
- TBXA2R (thromboxane A2 receptor)
